Organism: Homo sapiens
Source: Gene Ontology annotations
Aspect: biological process
Evidence codes: IEA electronic annotation; IMP mutant phenotype; ISS sequence or structural similarity

Genes annotated directly (3):
- NPM2 (nucleophosmin/nucleoplasmin 2): involved in, IMP PMID:12714744
- OOEP (oocyte expressed protein): involved in, ISS
- SIRT2 (sirtuin 2): involved in, ISS; IEA

Further genes annotated to more specific terms (7):
MEIOSIN, NPR2, PLCB1, PRDM9, RAD51AP1, REDIC1, STRA8

GO term: positive regulation of meiotic nuclear division
Any process that activates or increases the frequency, rate or extent of meiosis.
Identifier: GO:0045836
Synonyms: positive regulation of meiosis; up regulation of meiosis; up-regulation of meiosis; upregulation of meiosis
Parent terms: is a regulation of meiotic nuclear division; is a positive regulation of meiotic cell cycle; is a positive regulation of nuclear division; is a positive regulation of cell cycle process
Regulates: positively regulates meiotic nuclear division
Child terms with annotated genes: positive regulation of reciprocal meiotic recombination (3); activation of meiosis (4)
